# WAY-382523

Organism: Homo sapiens
Source: Probes & Drugs

Targets (4):
- AMPC: biochemical pActivity 4.2
- KMT2A (lysine methyltransferase 2A): biochemical pActivity 4.7
- MAPT (microtubule associated protein tau): biochemical pActivity 4.4
- MEN1 (menin 1): biochemical pActivity 4.7
